nuclear chromosome segregation
Canis lupus familiaris, Gene Ontology annotations

The process in which genetic material, in the form of nuclear chromosomes, is organized into specific structures and then physically separated and apportioned to two or more sets. Nuclear chromosome segregation begins with the condensation of chromosomes, includes chromosome separation, and ends when chromosomes have completed movement to the spindle poles.

Identifier: GO:0098813
Parent terms: is a chromosome segregation
Child terms with annotated genes: sister chromatid segregation (110); meiotic chromosome segregation (44); spindle elongation (15); chromosome movement towards spindle pole (4); metaphase chromosome alignment (62)
Aspect: biological process
Evidence codes: IBA biological aspect of ancestor; IEA electronic annotation

Genes annotated directly (1):
- KLHDC8B (kelch domain containing 8B): involved in, IBA; IEA

Genes annotated directly: involved in, IEA (4):
ESPL1 SKA1 TTK WAPL

Further genes annotated to more specific terms (165):
CENPQ, RAN, KIF21B, KIF14, SMC2, FBXO47, TUBG2, A0A8I3PE27, KASH5, KNL1, UHRF1, LOC119868166, SYCP1, HORMAD1, NUDC, CLASP1, SMC1A, RAB11A, HORMAD2, KNTC1, TEX12, PRICKLE1, MEIKIN, C14orf39, MEIOB,
A0A8I3PB01, KIF7, DDB1, MAD1L1, SEH1L, NCAPH2, PLK1, IHO1, INCENP, INO80, EML4, NCAPD3, KIFC1, TOP2B, KIF27, PRC1, PHF13, NIPBL, NCAPG2, DCAF13, WRAP73, LOC102154136, NCAPD2, CENPK, CHMP3,
LOC612779, NSL1, A0A8I3NMS6, C1orf146, KIF12, WASHC5, KIF23, TRIP13, TRAPPC12, CEP57, LOC119864915, CENPF, A0A8I3MVX6, KIF3B, M1AP, ABRAXAS1, AKAP8, RRS1, KIF2B, SYCE3, SPDL1, KIF22, MAP1S, MZT1, CENPI,
TTN, PTEN, LOC100687713, MSH5, FANCD2, KIF2C, SMC4, ZWINT, CCDC61, TOP2A, SACK1D, CENPE, TEX14, CENPA, RAB24, A0A8I3S0P2, KATNB1, ANKRD53, RNF212B, CHMP4A, STAG2, SMC3, PTTG1, BAG6, CHMP7,
TERB1, LOC100684931, NUF2, MEI4, KIF18B, LOC100683373, SYCE2, CHMP4C, SYCE1L, CHAMP1, TUBG1, KIF4A, CDCA8, SGO2, SGO1, KIF20B, SPAG5, CDCA5, CCNB1, NCAPG, DMC1, CHMP1A, CCDC66, SPATA22, KLHL22,
GEM, LATS1, PSMC3IP, TPX2, KIF20A, NDC80, ARHGEF10, PIBF1, ABRAXAS2, VPS4A, KIF18A, TEX11, KIF21A, CHEK2, SPC25, ZNF207, CHMP2B, KIF11, CHMP2A, LOC487020, MIS12, NUP62, CLASP2, CENPC, MAP9,
RACGAP1, SYCE1, AAAS, SUN1, NCAPH, MAP10, ZW10, MISP, MEIOC, TEX15, TERB2, RNF212, PSRC1, SKA3, SPICE1
